transcription initiation-coupled chromatin remodeling
Candida parapsilosis CDC317, Gene Ontology annotations

An epigenetic mechanism of regulation of gene expression that involves chromatin remodeling to capacitate gene expression by either modifying the chromatin fiber, the nucleosomal histones, or the DNA.

Identifier: GO:0045815
Synonyms: chromatin-mediated maintenance of transcription; epigenetic maintenance of chromatin in transcription-competent conformation; maintenance of chromatin in transcription-competent conformation; transciptional initiation-coupled chromatin remodeling; transcription initiation coupled chromatin remodeling; transcription initiation coupled chromatin remodelling
Parent terms: is a positive regulation of gene expression, epigenetic; part of transcription initiation at RNA polymerase II promoter
Aspect: biological process
Evidence codes: IEA electronic annotation

Genes annotated directly (2):
- GCN5 (histone acetyltransferase): acts upstream of or within, IEA
- CPAR2_108750 (chromatin-remodeling ATPase): acts upstream of or within, IEA
